Organism: Homo sapiens
Source: GTRD 20.06 (part 1 of 4)
Method: at least one ChIP-seq meta-cluster of the factor in the promoter, -1000 to +100 bp from the transcription start site

Bound genes (10403):
A1BG, A1BG-AS1, AACS, AADAT, AAK1, AAMDC, AANAT, AARD, AARS2, AASDHPPT, ABAT, ABCA17P, ABCA2, ABCA5, ABCA7, ABCA8, ABCB4, ABCB6, ABCB9, ABCC1, ABCC10, ABCC11, ABCC13, ABCC3, ABCC4,
ABCC9, ABCD3, ABCF1, ABCF2, ABCF3, ABCG1, ABCG2, ABCG4, ABHD1, ABHD10, ABHD12, ABHD12B, ABHD14B, ABHD17B, ABHD17C, ABHD4, ABHD8, ABI2, ABL1, ABL2, ABLIM3, ABR, ABTB1, AC000067.1, AC001226.1,
AC002128.1, AC002456.1, AC002480.4, AC003688.2, AC003986.1, AC004528.1, AC004597.1, AC004706.1, AC004771.4, AC004801.3, AC004825.2, AC004839.2, AC004877.1, AC004895.1, AC005277.1, AC005332.2, AC005342.1, AC005387.2, AC005391.1, AC005544.1, AC005544.2, AC005562.1, AC005586.2, AC005609.2, AC005618.2,
AC005736.2, AC005779.2, AC005856.1, AC005920.1, AC005920.4, AC006003.1, AC006026.3, AC006116.9, AC006435.1, AC006441.3, AC006449.6, AC006450.2, AC006487.2, AC006511.4, AC007193.1, AC007283.1, AC007326.2, AC007384.1, AC007405.2, AC007493.2, AC007540.1, AC007563.2, AC007637.1, AC007656.2, AC007728.3,
AC007787.1, AC007834.1, AC007922.3, AC007993.2, AC008403.3, AC008555.3, AC008567.2, AC008622.2, AC008734.2, AC008735.4, AC008738.1, AC008738.5, AC008750.5, AC008760.2, AC008763.1, AC008764.6, AC008808.1, AC008897.2, AC008992.1, AC009041.1, AC009086.2, AC009118.2, AC009163.7, AC009309.1, AC009630.3,
AC009686.2, AC009716.1, AC009812.1, AC009955.3, AC009955.4, AC010198.1, AC010271.2, AC010336.6, AC010525.1, AC010536.2, AC010536.3, AC010542.5, AC010551.3, AC010618.2, AC010745.4, AC010913.1, AC010976.1, AC011445.2, AC011455.1, AC011466.3, AC011468.5, AC011495.3, AC011510.1, AC011516.1, AC011815.2,
AC011899.3, AC012150.1, AC012322.1, AC012358.3, AC012485.1, AC012513.1, AC012531.1, AC012574.1, AC013394.1, AC013726.1, AC013731.1, AC015660.3, AC015712.1, AC015712.4, AC015795.1, AC015802.1, AC015802.4, AC015813.4, AC015849.2, AC015853.2, AC015917.2, AC016027.1, AC016168.1, AC016396.2, AC016737.2,
AC016876.3, AC017083.1, AC017100.1, AC018529.1, AC018553.1, AC018558.2, AC018680.1, AC018730.1, AC018731.1, AC018755.1, AC018814.1, AC019118.2, AC019131.1, AC019209.1, AC019254.2, AC020659.2, AC020910.5, AC020922.4, AC020928.2, AC021188.1, AC021242.3, AC021534.1, AC021549.1, AC021594.2, AC022098.2,
AC022098.4, AC022154.1, AC022167.2, AC022182.1, AC022182.2, AC022188.1, AC022364.1, AC022400.2, AC022509.3, AC022613.2, AC022784.3, AC022915.3, AC023078.1, AC023389.1, AC023509.3, AC024257.5, AC024267.6, AC024651.2, AC025262.1, AC025283.2, AC025287.2, AC025437.4, AC025580.3, AC025754.1, AC025810.1,
AC026336.3, AC026368.1, AC026469.1, AC026471.3, AC026471.5, AC026495.1, AC026770.1, AC026803.2, AC026950.2, AC026954.3, AC027097.2, AC027307.1, AC027682.5, AC027682.6, AC034102.6, AC039056.2, AC040169.3, AC040174.1, AC040914.1, AC040934.1, AC040977.1, AC055717.2, AC055811.3, AC063976.1, AC064801.1,
AC064807.3, AC064834.1, AC068014.1, AC068205.1, AC068389.2, AC068580.1, AC068594.1, AC068724.1, AC068790.6, AC068831.6, AC069213.1, AC069285.2, AC069503.3, AC073094.1, AC073343.2, AC073389.1, AC073508.3, AC073862.1, AC073912.2, AC074032.1, AC074050.2, AC074050.4, AC074212.1, AC078802.1, AC078852.2,
AC078929.1, AC079305.3, AC079447.1, AC079610.1, AC079790.1, AC079949.1, AC079949.2, AC080013.5, AC080038.2, AC080188.1, AC083843.2, AC083880.1, AC084082.1, AC084809.1, AC084864.1, AC087239.1, AC087276.2, AC087393.2, AC087612.1, AC087623.2, AC087752.3, AC090115.1, AC090358.1, AC090360.1, AC090607.5,
AC090630.1, AC090826.2, AC090844.2, AC090912.1, AC090983.1, AC091045.1, AC091133.3, AC091153.2, AC091544.2, AC091588.1, AC091965.1, AC092117.1, AC092171.4, AC092295.1, AC092535.4, AC092675.2, AC093152.1, AC093249.2, AC093459.1, AC093503.1, AC093734.1, AC093904.1, AC096649.1, AC097358.2, AC097724.1,
AC098614.1, AC098828.2, AC098850.2, AC099524.1, AC099567.1, AC099786.3, AC100775.1, AC100791.3, AC100793.2, AC103702.1, AC103724.3, AC103739.1, AC103952.1, AC104002.3, AC104036.1, AC104123.1, AC104184.1, AC104187.1, AC104521.1, AC104662.2, AC104964.2, AC105393.2, AC106028.2, AC106739.1, AC106744.1,
AC106745.1, AC106782.5, AC106789.1, AC106799.1, AC106820.3, AC107072.1, AC108002.1, AC108102.1, AC108142.1, AC108488.1, AC108865.1, AC109309.1, AC109460.1, AC109462.2, AC110769.2, AC112907.3, AC113133.1, AC113189.1, AC113194.1, AC113391.2, AC113398.2, AC114271.1, AC114341.1, AC114730.2, AC114803.1,
AC114956.3, AC116021.1, AC116025.2, AC118553.1, AC119403.1, AC121338.2, AC121757.1, AC122138.1, AC122710.1, AC124283.3, AC125494.1, AC125807.2, AC126175.2, AC126177.3, AC126696.1, AC126773.6, AC127002.2, AC127496.2, AC127521.1, AC128687.2, AC128709.1, AC131212.1, AC133552.5, AC133919.1, AC134312.1,
AC134312.3, AC134312.4, AC134312.6, AC134682.1, AC134772.1, AC135050.3, AC135178.4, AC135782.2, AC135782.3, AC137590.2, AC137936.1, AC138207.4, AC138230.1, AC138466.3, AC138512.1, AC140118.1, AC142472.1, AC145207.1, AC233702.9, AC233992.3, AC243585.2, AC244517.4, AC244517.7, AC245060.2, AC245164.1,
AC245519.1, AC245884.1, AC254629.1, ACAA1, ACAA2, ACACB, ACAD10, ACAD11, ACAD9, ACADS, ACADVL, ACAN, ACAP3, ACAT2, ACBD7, ACE, ACER1, ACER2, ACER3, ACHE, ACKR3, ACO1, ACO2, ACOT12, ACOT13,
ACOT4, ACOT8, ACOT9, ACOX1, ACOX2, ACOX3, ACP1, ACP4, ACP7, ACSBG1, ACSF2, ACSF3, ACSL1, ACSL3, ACSL4, ACSL6, ACSL6-AS1, ACSS1, ACSS2, ACTA1, ACTB, ACTBP14, ACTG1P14, ACTG1P23, ACTG1P25,
ACTL6B, ACTL8, ACTMAP, ACTN1, ACTN3, ACTN4, ACTR1B, ACTR3, ACTR3C, ACVR1, ACVR1C, ACY1, ACYP1, ACYP2, ADA, ADAD1, ADAM11, ADAM12, ADAM18, ADAM2, ADAM22, ADAM23, ADAM29, ADAM32, ADAM33,
ADAM3A, ADAM5, ADAM6, ADAMTS10, ADAMTS12, ADAMTS13, ADAMTS17, ADAMTS18, ADAMTS19, ADAMTS2, ADAMTS20, ADAMTS3, ADAMTS7, ADAMTS7P1, ADAMTS7P3, ADAMTSL2, ADAMTSL5, ADAP2, ADAR, ADARB1, ADARB2, ADAT2, ADAT3, ADCK2, ADCY1,
ADCY10P1, ADCY2, ADCY3, ADCY4, ADCY5, ADCY6, ADCY7, ADCYAP1, ADD1, ADD2, ADD3, ADD3-AS1, ADGB, ADGB-DT, ADGRA2, ADGRB1, ADGRB2, ADGRB3, ADGRD1, ADGRE3, ADGRF3, ADGRG1, ADGRG3, ADGRG4, ADGRG5,
ADGRG6, ADGRL1, ADGRL1-AS1, ADGRL3, ADGRL4, ADGRV1, ADH5, ADHFE1, ADIPOR1, ADK, ADM5, ADNP, ADNP-AS1, ADNP2, ADORA1, ADORA2A, ADORA2A-AS1, ADPGK, ADPRHL1, ADPRM, ADRA1A, ADRA2B, AEN, AF067845.1, AF067845.5,
AF106564.1, AF111169.2, AF129408.1, AF186192.3, AF213884.3, AFDN, AFF1, AFF3, AFG2A, AFG3L1P, AFMID, AFTPH, AGAP3, AGAP5, AGBL1, AGBL2, AGBL5, AGBL5-AS1, AGGF1P6, AGK, AGK-DT, AGL, AGO1, AGO2, AGO4,
AGPAT1, AGPAT3, AGPAT5, AGPS-DT, AGTR1, AGTRAP, AGXT, AHCTF1, AHCY, AHCYL1, AHCYP4, AHI1, AHI1-DT, AHNAK, AHNAK2, AHRR, AHSA1, AHSA2P, AIMP2, AIP, AIRIM, AK1, AK2, AK4, AK5,
AK6, AK9, AKAIN1, AKAP1, AKAP12, AKAP19, AKAP2, AKAP5, AKAP8, AKAP8L, AKAP9, AKIP1, AKIRIN2, AKR1D1, AKT1, AKT1S1, AKT2, AKTIP, AL008635.1, AL020997.2, AL021707.1, AL021707.6, AL021878.2, AL022313.2, AL022322.1,
AL023653.1, AL023803.3, AL031186.1, AL031587.4, AL031665.2, AL031714.1, AL031717.1, AL031768.1, AL033528.2, AL034548.1, AL035250.2, AL035425.2, AL035701.1, AL049569.1, AL049780.2, AL049874.3, AL080276.2, AL096869.3, AL109614.1, AL109837.2, AL117190.2, AL117348.1, AL117379.1, AL121672.1, AL121761.1,
AL121820.2, AL121985.1, AL121987.1, AL133255.1, AL133355.1, AL133387.1, AL133467.2, AL133492.1, AL133499.1, AL136172.1, AL136307.1, AL136309.4, AL136360.2, AL136982.7, AL137009.1, AL137024.1, AL137026.1, AL137027.1, AL137078.1, AL137856.1, AL138762.1, AL138831.1, AL138831.2, AL138885.2, AL138918.1,
AL138966.2, AL139130.1, AL139246.5, AL139384.2, AL139420.2, AL157392.3, AL157400.5, AL158055.1, AL158166.1, AL158211.3, AL158835.2, AL159153.1, AL160411.1, AL161729.2, AL161785.3, AL162151.1, AL162231.2, AL162258.2, AL353708.1, AL353708.3, AL353771.1, AL354892.1, AL355306.2, AL355490.2, AL355990.2,
AL356481.3, AL356652.1, AL356740.3, AL357054.3, AL357078.1, AL358473.1, AL359182.1, AL359711.2, AL359764.1, AL359915.1, AL360182.2, AL365295.1, AL365330.1, AL390816.2, AL390860.1, AL390866.1, AL391069.3, AL391262.1, AL391869.1, AL392172.1, AL442125.2, AL445237.1, AL445288.1, AL450990.1, AL451085.1,
AL499627.1, AL500522.1, AL512288.1, AL512604.3, AL513211.1, AL513320.1, AL589765.4, AL590235.1, AL590714.1, AL590787.1, AL591895.1, AL592166.1, AL592424.1, AL592464.1, AL592464.2, AL592494.2, AL596094.1, AL596202.1, AL596442.2, AL606970.2, AL645608.4, AL645608.5, AL645941.3, AL691403.2, AL713866.1,
AL731571.1, AL731577.2, AL807752.2, AL928921.1, ALAS1, ALCAM, ALDH1B1, ALDH1L1, ALDH3A1, ALDH3A2, ALDH3B1, ALDH3B2, ALDH4A1, ALDH5A1, ALDH9A1, ALDOA, ALDOC, ALG1, ALG12, ALG1L10P, ALG1L9P, ALG2, ALG3, ALG5, ALG9,
ALK, ALKAL2, ALKBH1, ALKBH3, ALKBH4, ALMS1, ALOX12, ALOX12B, ALOX5, AMBP, AMD1, AMDHD1, AMER3, AMFR, AMN1, AMN1-AS1, AMOTL2, AMPD2, AMPD3, AMT, ANAPC10, ANAPC2, ANAPC5, ANAPC7, ANG,
ANGEL1, ANGPTL2, ANGPTL4, ANK1, ANK2, ANKAR, ANKDD1A, ANKEF1, ANKFY1, ANKH, ANKHD1, ANKIB1, ANKK1, ANKLE1, ANKLE2, ANKMY1, ANKMY2, ANKRD11, ANKRD13B, ANKRD13D, ANKRD17, ANKRD17-DT, ANKRD18B, ANKRD20A18P, ANKRD20A5P,
ANKRD24, ANKRD26P4, ANKRD27, ANKRD28, ANKRD31, ANKRD33BP1, ANKRD34C-AS1, ANKRD36, ANKRD36C, ANKRD45, ANKRD46, ANKRD52, ANKRD54, ANKRD60, ANKRD62, ANKRD63, ANKRD9, ANKS1B, ANKS3, ANKS6, ANLN, ANO10, ANO2, ANO3, ANO4,
ANO7, ANP32A, ANP32B, ANP32BP1, ANP32E, ANTXR2, ANXA11, ANXA3, ANXA4, ANXA6, ANXA8, AOC1, AOC4P, AOPEP, AP000350.5, AP000547.3, AP000721.2, AP000808.1, AP000894.3, AP000911.1, AP001025.1, AP001029.1, AP001046.1, AP001062.2, AP001063.1,
AP001094.1, AP001107.3, AP001160.3, AP001178.1, AP001198.2, AP001266.2, AP001267.1, AP001363.2, AP001432.1, AP001453.1, AP001458.1, AP001476.1, AP001619.1, AP001893.3, AP002478.2, AP002770.1, AP003071.3, AP003419.2, AP003550.1, AP003680.1, AP003900.1, AP004550.1, AP004609.3, AP005131.3, AP005264.3,
AP005329.3, AP005901.2, AP006287.2, AP006623.1, AP1AR, AP1G1, AP1M1, AP1S3, AP2A1, AP2A2, AP2S1, AP3B1, AP3B2, AP3M2, AP3S1, AP3S2, AP4E1, AP4S1, AP5M1, AP5S1, AP5Z1, APBA2, APBA3, APBB1IP, APBB2,
APC, APC2, APCDD1, APEX1, APH1B, API5, APLF, APLP1, APLP2, APMAP, APOBEC3A, APOC3, APOC4, APOLTP, APP, APP-DT, APPBP2, APPL1, APTX, AQP12A, AQP4, AQP4-AS1, AQP5, ARAP1, ARAP3,
ARC, AREG, ARF3, ARF4, ARFGAP1, ARFGAP3, ARFGEF1, ARFGEF1-DT, ARFGEF2, ARFIP1, ARHGAP1, ARHGAP17, ARHGAP20, ARHGAP22, ARHGAP23, ARHGAP24, ARHGAP28, ARHGAP30, ARHGAP35, ARHGAP36, ARHGAP39, ARHGAP40, ARHGAP42P3, ARHGAP44, ARHGDIA,
ARHGEF1, ARHGEF10, ARHGEF10L, ARHGEF11, ARHGEF17, ARHGEF19, ARHGEF25, ARHGEF28, ARHGEF3, ARHGEF33, ARHGEF37, ARHGEF39, ARHGEF4, ARHGEF40, ARHGEF7, ARID1A, ARID1B, ARID3A, ARID3C, ARID4A, ARK2C, ARL10, ARL4D, ARL5A, ARL6IP4,
ARL8BP1, ARMC2, ARMC3, ARMC5, ARMC6, ARMC8, ARMC9, ARMCX4, ARNT, ARPC1A, ARPC4, ARPC4-TTLL3, ARPIN-AP3S2, ARPP19, ARPP21, ARRB1, ARRB2, ARRDC1-AS1, ARSG, ARVCF, ARX, ASAH1, ASAH2B, ASAP2, ASB1,
ASB10, ASB16, ASB7, ASCC2, ASCC3, ASF1B, ASGR1, ASH1L, ASIC1, ASIC2, ASIC3, ASL, ASNS, ASPA, ASPDH, ASPG, ASPHD2, ASRGL1, ASS1, ASTE1, ASTN1, ASTN2, ASXL1, ASXL2, ASXL3,
ASZ1, ATAD3A, ATAD3B, ATAT1, ATCAY, ATF1, ATF4, ATF5, ATF6B, ATF7IP2, ATG101, ATG12, ATG13, ATG14, ATG2A, ATG3, ATG4D, ATG9A, ATG9B, ATL1, ATMIN, ATOSB, ATP10D, ATP11A, ATP11A-AS1,
ATP13A1, ATP13A2, ATP13A3, ATP13A4, ATP1A1, ATP1A1-AS1, ATP1A3, ATP1A4, ATP1B2, ATP23, ATP2A3, ATP2B2, ATP2C1, ATP2C2, ATP4A, ATP5F1A, ATP5F1B, ATP5F1C, ATP5F1E, ATP5IF1, ATP5MC2, ATP5MJ, ATP5PB, ATP5PF, ATP6V0A2,
ATP6V0A4, ATP6V0B, ATP6V0D1, ATP6V0D1-DT, ATP6V1B1, ATP6V1B2, ATP6V1C1, ATP6V1C2, ATP6V1H, ATP7B, ATP8A2, ATP8B2, ATP8B5P, ATP9B, ATPAF1, ATPAF2, ATPSCKMT, ATR, ATXN1, ATXN10, ATXN2, ATXN2L, ATXN7, ATXN7L1, ATXN7L2,
ATXN8OS, AUNIP, AURKA, AURKB, AUTS2, AVL9, AVPR1A, AXL, AZIN2, B3GALNT1, B3GALNT2, B3GALT4, B3GALT5, B3GALT5-AS1, B3GALT6, B3GALT9, B3GAT1, B3GAT3, B3GNT2, B4GALNT1, B4GALT1-AS1, B4GALT4, B4GALT6, B4GALT7, B9D1,
BAALC, BABAM1, BACC1, BACE1, BAD, BAG1, BAG6, BAHCC1, BAHD1, BAIAP2, BAIAP2L1, BAIAP2L2, BAIAP3, BANF1, BANF2, BANP, BAP1, BASP1, BAZ1A, BAZ2A, BBIP1, BBS1, BBS5, BBS7-DT, BBS9,
BBX, BCAM, BCAN, BCAP29, BCAR3, BCAS3, BCAT1, BCAT2, BCCIP, BCKDHA, BCKDHB, BCKDK, BCL10, BCL11B, BCL2L1, BCL2L11, BCL2L13, BCL3, BCL6, BCL6B, BCR, BDH1, BDKRB1, BDKRB2, BDNF,
BEAN1, BECN1, BEGAIN, BEND4, BEND5, BEND6, BEST2, BET1L, BFSP1, BFSP2, BHLHA9, BHLHE22-AS1, BHLHE23, BHLHE40, BHMT, BHMT2, BICD1, BICDL1, BIN2, BIRC3, BIRC5, BIVM, BLCAP, BLM, BLMH,
BLOC1S2, BLOC1S3, BLOC1S6, BLTP2, BLTP3B, BLTP3B-DT, BLVRA, BLVRB, BMI1, BMP1, BMP4, BMP7, BMPR1AP1, BMPR1B, BMS1, BMS1P17, BNIP2, BNIP3L, BNIP3P1, BOC, BOLA2B, BOLA3, BOLA3-DT, BORA, BORCS5,
BORCS8, BPHL, BPIFB6, BPTF, BRAP, BRD2, BRD3, BRD4, BRD7P5, BRD9, BRDT, BRF1, BRI3, BRINP2, BRINP3, BRINP3-DT, BRME1, BRMS1, BRMS1L, BRPF3, BRSK1, BRSK2, BSCL2, BSG, BSN,
BST1, BSX, BTBD2, BTBD6, BTBD7, BTBD9, BTF3L4, BTG1, BTRC, BUB1, BUB3, BUD13, BUD13-DT, BUD23, BUD31, BX322559.1, BX640514.1, BZW1, BZW1-AS1, BZW2, C10orf105, C10orf67, C10orf67-AS1, C10orf88B, C10orf90,
C11orf21, C11orf96, C11orf97, C12orf42, C12orf43, C12orf60, C12orf75, C14orf119, C14orf132, C14orf180, C14orf39, C14orf93, C16orf46, C16orf89, C16orf95-DT, C17orf113, C17orf58, C17orf75, C18orf54, C19orf38, C19orf47, C1GALT1C1L, C1orf146, C1orf159, C1orf167,
C1orf167-AS1, C1orf174, C1orf198, C1orf21, C1orf220, C1orf50, C1orf56, C1orf74, C1orf87, C1orf94, C1QA, C1QBP, C1QTNF1, C1RL, C1RL-AS1, C2, C20orf204, C22orf23, C22orf39, C2CD4B, C2CD5, C2orf15, C2orf42, C2orf48, C2orf68,
C2orf69P1, C2orf69P4, C2orf76, C3, C3orf18, C3orf62, C3orf70, C3orf85, C4orf33, C5orf24, C5orf47, C5orf52, C5orf58, C5orf63, C6orf120, C6orf141, C6orf47, C7orf57, C8orf33, C8orf34, C8orf34-AS1, C8orf44, C8orf48, C8orf58, C8orf76,
C8orf88, C9, C9orf163, C9orf47, C9orf78, C9orf85, CA10, CA11, CA12, CA3, CA5B, CA9, CAAP1, CAB39, CAB39L, CABCOCO1, CABIN1, CABLES2, CABP4, CABYR, CACHD1, CACNA1A, CACNA1B, CACNA1D, CACNA1G,
CACNA1H, CACNA1I, CACNA2D1, CACNA2D2, CACNA2D4, CACNB1, CACNB3, CACNG1, CACNG2, CACNG5, CACNG6, CACNG7, CACNG8, CACTIN, CACYBP, CAD, CADM1, CADM2, CADM4, CADPS, CADPS2, CALB1, CALB2, CALCA, CALCB,
CALCR, CALHM3, CALHM6, CALM1, CALM2, CALM3, CALML6, CALR, CALU, CAMK1, CAMK2B, CAMK2D, CAMK2G, CAMKK2, CAMKMT, CAMLG, CAMSAP2, CAMTA2, CAND2, CANT1, CAP1, CAP1P2, CAPG, CAPN1, CAPN1-AS1,
CAPN10, CAPN12, CAPN14, CAPN15, CAPN5, CAPNS1, CAPRIN1, CAPRIN2, CAPS2, CAPZB, CARD14, CARM1, CARMIL1, CARMIL2P1, CARMIL3, CARS1, CARS2, CASC2, CASC3, CASK, CASKIN2, CASP2, CASP3, CASP7, CASP9,
CASR, CAST, CASZ1, CATSPER2, CATSPER2P1, CATSPER2P2, CATSPERD, CATSPERE, CATSPERT, CBFB, CBL, CBR1, CC2D1A, CC2D1B, CCAR2, CCDC102B, CCDC106, CCDC110, CCDC112, CCDC116, CCDC117, CCDC125, CCDC13-AS2, CCDC136, CCDC137,
CCDC137P1, CCDC138, CCDC146, CCDC148, CCDC149, CCDC154, CCDC169, CCDC169-SOHLH2, CCDC170, CCDC178, CCDC180, CCDC181, CCDC183, CCDC186, CCDC194, CCDC24, CCDC25, CCDC3, CCDC33, CCDC34, CCDC38, CCDC39-AS1, CCDC42, CCDC43, CCDC47,
CCDC51, CCDC57, CCDC61, CCDC62, CCDC63, CCDC69, CCDC7, CCDC71, CCDC71L, CCDC74B, CCDC78, CCDC81, CCDC82, CCDC83, CCDC86, CCDC88C, CCDC9, CCDC91, CCDC92, CCDC92B, CCDC97, CCDC9B, CCER1, CCHCR1, CCK,
CCKBR, CCN1, CCN3, CCN4, CCN5, CCNB1, CCND3P1, CCNDBP1, CCNE2, CCNG1, CCNG2, CCNI, CCNI2, CCNO, CCNO-DT, CCNP, CCNYL1, CCNYL6, CCPG1, CCR10, CCR6, CCS, CCSER1, CCT2, CCT4,
CCT5, CCT6P1, CCT7, CCZ1P1, CD101-AS1, CD109-AS1, CD164, CD164L2, CD200, CD22, CD247, CD27, CD276, CD2AP, CD2BP2, CD44, CD46P1, CD5, CD55, CD6, CD72, CD82-AS1, CD83, CD8A, CD8B2,
CD9, CDAN1, CDC14B, CDC16, CDC20P1, CDC25B, CDC25C, CDC26, CDC27, CDC37, CDC37L1, CDC37L1-DT, CDC40, CDC42, CDC42BPB, CDC42BPG, CDC42EP5, CDC42SE2, CDC45, CDC50A, CDCA2, CDCA4, CDCA5, CDCA7L, CDCA7P1,
CDCA8, CDH1, CDH13-AS2, CDH18, CDH18-AS1, CDH24, CDH5, CDH9, CDHR2, CDHR3, CDIP1, CDIPT, CDIPTOSP, CDK10, CDK11B, CDK12, CDK14, CDK17, CDK18, CDK20, CDK4, CDK5RAP1, CDK5RAP2, CDK8, CDK9,
CDKL3, CDKN1B, CDKN2A, CDKN2AIP, CDKN2B, CDKN2B-AS1, CDKN2C, CDO1, CDONP1, CDR2, CDS2, CDSN, CDT1, CDV3, CDX2, CDYL2, CEACAM16, CEACAM7, CELA3B, CELF1, CELF2, CELF4, CELF5, CELF6, CELSR3,
CEMIP, CEMIP2, CEMP1, CENPBD1P, CENPCP1, CENPF, CENPH, CENPN, CENPS, CENPS-CORT, CENPT, CENPU, CENPX, CEP112, CEP135, CEP15, CEP164, CEP170, CEP170B, CEP192, CEP250, CEP41, CEP55, CEP57, CEP68,
CEP70, CEP72, CEP78, CEP83, CEP83-DT, CEP89, CEPT1, CERKL, CERS3, CERS4, CERS6, CETN1, CFAP100, CFAP100-DT, CFAP119, CFAP144, CFAP206, CFAP20DC, CFAP210, CFAP263, CFAP300, CFAP410, CFAP418, CFAP44, CFAP52,
CFAP53, CFAP54, CFAP58, CFAP58-DT, CFAP61, CFAP65-AS1, CFAP68, CFAP69, CFAP70, CFAP73, CFAP74, CFAP91, CFAP92, CFAP97, CFAP97D2, CFB, CFD, CFDP1, CFL2, CFLAR, CFTR, CGGBP1, CGN, CGREF1, CGRRF1,
CH25H, CHAC2, CHADL, CHAF1A, CHAF1B, CHCHD2P11, CHCHD3, CHCHD4, CHCHD7, CHCT1, CHD3, CHD4, CHD5, CHD7, CHD9, CHEK1, CHEK2, CHEK2P2, CHERP, CHFR, CHGB, CHIC2, CHID1, CHIT1, CHKA,
CHKB, CHKB-DT, CHLSN, CHMP1B2P, CHMP2B, CHMP4A, CHMP4C, CHMP5, CHN2, CHODL, CHP1, CHPF, CHPT1, CHRAC1, CHRDL2, CHRM2, CHRM3, CHRNA2, CHRNA4, CHRNA6, CHRNB1, CHRNB4, CHRND, CHROMR, CHST10,
CHST12, CHST13, CHST15, CHST5, CHST9, CHSY1, CHTF18, CIAO3, CIAPIN1, CIBAR1, CIBAR1-DT, CIBAR2, CIC, CICP28, CIDEB, CIDECP1, CILP2, CIMAP1D, CIMAP2, CIMIP1, CINP, CIP2A, CIRBP, CIRSR, CISTR,
CIT, CITED2, CKAP2L, CKMT2, CKS2, CLASRP, CLBA1, CLCN4, CLCN7, CLDN14, CLDN18, CLDN5, CLDN6, CLDN7, CLDND1, CLEC16A, CLEC1A, CLEC2L, CLEC4C, CLEC4OP, CLIC1, CLIC4, CLIP2, CLIP3, CLIP4,
CLK2, CLK3, CLMB, CLN5, CLN6, CLN8, CLN8-AS1, CLOCK, CLPB, CLPSL1, CLPSL2, CLPTM1, CLPTM1L, CLSTN1, CLTA, CLTCL1, CLU, CLUH, CLUHP3, CLXN, CLYBL, CMBL, CMIP, CMKLR1, CMPK1P2,
CMPK2, CMTM1, CMTR2, CMYA5, CNBD2, CNDP1, CNDP2, CNEP1R1, CNGA1, CNGA4, CNGB1, CNIH1, CNIH2, CNIH3, CNKSR1, CNMD, CNN1, CNN2, CNNM3, CNNM4, CNOT10, CNOT12, CNOT8, CNPY1, CNPY2,
CNST, CNTD1, CNTFR-AS1, CNTN1, CNTN2, CNTN5, CNTNAP1, CNTNAP2, CNTNAP3B, CNTNAP5, CNTNAP5-DT, CNTRL, COA3, COA4, COA5, COA6, COA6-AS1, COA7, COASY, COCH, COG5, COG6, COIL, COL11A1, COL11A2,
COL12A1, COL13A1, COL14A1, COL16A1, COL18A1, COL19A1, COL1A1, COL1A2, COL20A1, COL21A1, COL22A1, COL23A1, COL24A1, COL25A1, COL25A1-DT, COL27A1, COL2A1, COL4A1, COL4A2, COL4A3, COL4A4, COL5A1, COL5A3, COL6A2, COL6A4P1,
COL7A1, COL8A2, COL9A1, COLEC11, COLEC12, COLGALT1, COMMD1, COMMD10, COMMD2, COMMD3, COMMD3-BMI1, COMMD6, COMMD7, COMMD8, COMP, COMT, COPB2-DT, COPG1, COPG2, COPRS, COPS3, COPS6, COPS7A, COPS7B, COPS8,
COPS8-DT, COPS9, COPZ1, COPZ2, COQ10A, COQ10B, COQ5, COQ7, COQ7-DT, COQ8A, COQ8B, COQ9, CORO7, CORO7-PAM16, COX14, COX15, COX17, COX20, COX4I2, COX5B, COX6A2, COX6B2, COX6C, COX6CP18, COX7A2L,
COX8CP1, COXFA4, COXFA4L3, CPA5, CPAMD8, CPB2-AS1, CPE, CPEB4, CPED1, CPLANE2, CPLX1, CPNE1, CPNE2, CPNE3, CPNE5, CPNE8, CPPED1, CPQ, CPSF1, CPSF2, CPSF3, CPSF4, CPSF4L, CPSF7, CPT1A,
CPT1C, CPT2, CPVL, CPXCR1, CR1L, CR2, CR382287.2, CRABP2, CRACD, CRACDL, CRACR2A, CRAMP1, CRB2, CRB3, CRBN, CREB1, CREB3L1, CREB3L2, CREB3L4, CREB5, CREBRF, CREBZF, CRELD2, CRHR1, CRIP2,
CRIP3, CRIPT, CRISP2, CRISPLD1, CRISPLD2, CRLS1, CRMP1, CRNKL1, CROCC, CROCCP2, CROT, CRPPA, CRTAC1, CRTAP, CRTC1, CRTC2, CRTC3, CRTC3-AS1, CRY1, CRYAB, CRYBG2, CRYGD, CRYGEP, CRYL1, CRYM,
CRYZL1, CRYZL2P, CRYZL2P-SEC16B, CS, CSAD, CSDC2, CSGALNACT1, CSK, CSMD2, CSMD3, CSNK1A1, CSNK1A1P1, CSNK1D, CSNK1E, CSNK1G2, CSNK2A1, CSNK2A2, CSNK2B, CSPG4, CSPG5, CSRNP2, CSRP1, CSRP1-AS1, CSTF1, CT62,
CTAGE11P, CTAGE12P, CTAGE13P, CTAGE14P, CTAGE16P, CTBP1, CTBS, CTCFL, CTDNEP1, CTDP1, CTF2P, CTHRC1, CTIF, CTNNA1, CTNNAL1, CTNNBL1, CTNND1, CTNND2, CTR9, CTRB2, CTRC, CTSA, CTSC, CTSF, CTSL3P,
CTTN, CTTNBP2NL, CTU1, CUEDC1, CUEDC2, CUL2, CUL4A, CUL7, CUL9, CUTA, CUTC, CUX1, CUX2, CWH43, CXCL12, CXCL6, CXCR4, CXXC5, CXXC5-AS1, CYB561, CYB561A3, CYB561D1, CYB5D1, CYB5D2, CYB5R2,
CYB5R5, CYBC1, CYCS, CYGB, CYP11A1, CYP11B1, CYP20A1, CYP26B1, CYP26C1, CYP27A1, CYP27C1, CYP2A7, CYP2AB1P, CYP2D6, CYP2E1, CYP2F1, CYP2J2, CYP2S1, CYP2T1P, CYP2T3P, CYP46A1, CYP4F11, CYP4F22, CYP4F3, CYP51A1,
CYP7B1, CYRIB, CYTH1, CYTH2, CYTH3, CYTL1, CYYR1, CZIB, CZIB-DT, D2HGDH, DAB2, DAB2IP, DACT3-AS1, DANCR, DAPK2, DAPK3, DAW1, DAZAP1, DAZL, DBF4, DBI, DBNDD1, DBNDD2, DBNL, DBX1,
DBX2, DCAF11, DCAF12, DCAF13, DCAF15, DCAF16, DCAF17, DCAF4, DCAF4L1, DCAF5, DCDC2, DCK, DCLK1, DCLK3, DCLRE1A, DCLRE1C, DCP1B, DCP2, DCTN1, DCTN6-DT, DCTPP1, DCUN1D3, DCUN1D4, DDAH1, DDAH2,
DDB1, DDHD1, DDHD1-DT, DDHD2, DDI2, DDR1, DDX11L17, DDX11L5, DDX17, DDX18P3, DDX19B, DDX21, DDX23, DDX25, DDX31, DDX4, DDX41, DDX42, DDX49, DDX5, DDX50, DDX51, DDX59, DDX6, DDX60L,
DEAF1, DECR1, DEF8, DEGS1, DELE1, DENND11, DENND1C, DENND2A, DENND2B, DENND3, DENND4B, DENND6A, DENND6A-DT, DEPDC1, DEPDC4, DERA, DERL2, DESI2, DET1, DEUP1, DEXI, DFFB, DGCR2, DGKA, DGKD,
DGKG, DGKH, DGKI, DGKZ, DHCR7, DHCR7-DT, DHDDS, DHDH, DHFR, DHH, DHH-AS1, DHODH, DHPS, DHRS11, DHRS12, DHRS2, DHRS3, DHRS4, DHRS4-AS1, DHRS4L1, DHRS4L2, DHRS7, DHRS7B, DHTKD1, DHX15,
DHX30, DHX32, DHX33, DHX34, DHX58, DHX9, DIABLO, DIAPH3, DICER1, DICER1-AS1, DIO3OS, DIP2A, DIP2C-AS2, DIPK1B, DIPK2A, DIRAS1, DIRAS2, DIRAS3, DIRC3, DIS3L, DIS3L-AS1, DIXDC1, DKC1, DKKL1, DLAT,
DLC1, DLG4, DLG5, DLGAP1, DLGAP2, DLGAP2-AS1, DLGAP4, DLK1, DLL3, DLX2-DT, DLX3, DLX5, DLX6, DMBX1, DMD, DMGDH, DMKN, DMPK, DMRT1, DMRT2, DMRTB1, DMRTC2, DMTF1-AS1, DMTN, DMWD,
DNAAF1, DNAAF10, DNAAF11, DNAAF4, DNAAF4-CCPG1, DNAAF5, DNAAF8, DNAH1, DNAH10, DNAH17, DNAH2, DNAH7, DNAH8, DNAI1, DNAI2, DNAI3, DNAJA1, DNAJA3, DNAJA4, DNAJA4-DT, DNAJB12, DNAJB2, DNAJB3, DNAJB5, DNAJB9,
DNAJC1, DNAJC10, DNAJC2, DNAJC27, DNAJC27-AS1, DNAJC5, DNAJC5G, DNAJC6, DNAJC9-AS1, DNAL4, DNALI1, DNASE1, DNHD1, DNM1L, DNM2, DNMBP, DNMT3A, DNMT3B, DNPEP, DNPEP-AS1, DNPH1, DNTTIP1, DOCK1, DOCK10, DOCK2,
DOCK6, DOHH, DOK3, DOK4, DOK7, DONSON, DPCD, DPEP1, DPF1, DPF3, DPH1, DPH6, DPH6-DT, DPH7, DPM1, DPM2, DPP6, DPP8, DPP9, DPY19L1, DPY19L2P1, DPY19L2P3, DPY19L2P5, DPY19L4, DPYS,
DPYSL2, DPYSL3, DRAM2, DRC1, DRC10, DRC11, DRC3, DRC4, DRC5, DRC8, DRC9, DRD2, DSCAM, DSCC1, DSCR9, DSE, DSG2, DST, DTD2, DTNA, DTNB, DTWD1, DTWD1P1, DTWD2, DUOX1,
DUOX2, DUOXA1, DUOXA2, DUS1L, DUS3L, DUS4L, DUSP15, DUSP18, DUSP22, DUSP23, DUSP28, DUSP7, DUSP8, DUT, DUT-AS1, DUX4L17, DUX4L26, DUX4L34, DVL2, DVL3, DXO, DYDC1, DYDC2, DYM, DYNC1H1,
DYNC1I2, DYNC1LI2, DYNC1LI2-DT, DYNC2H1, DYNC2I1, DYNLRB1, DYNLRB2, DYNLT2, DYNLT5, DYRK1B, DYRK2, DYRK3, DYRK3-AS1, DYSF, DZANK1, DZIP1L, DZIP3, E2F7, E4F1, EARS2, EBAG9, EBF1, EBI3, EBPL, ECE2,
ECH1, ECI1, ECI2-DT, ECRG4, ECSIT, EDC4, EDEM3, EDIL3, EDIL3-DT, EDN2, EDN3, EDNRB, EDRF1, EDRF1-DT, EED, EEF1A1, EEF1A1P23, EEF1AKMT2, EEF2, EEFSEC, EFCAB10, EFCAB10-AS1, EFCAB12, EFCAB13, EFCAB14,
EFCAB9, EFCC1, EFEMP1, EFHD1, EFL1, EFNA1, EFNA3, EFNB3, EGFL7, EGFLAM, EGFLAM-AS4, EHBP1, EHBP1L1, EHD1, EHD2, EHHADH, EHMT1, EHMT2, EI24, EI24P1, EI24P6, EID3, EIF1AD, EIF2AK3-DT, EIF2AK4,
EIF2B1, EIF2B3, EIF2B5, EIF2D, EIF2S3B, EIF3FP3, EIF3H, EIF3I, EIF3J, EIF3J-DT, EIF3M, EIF4A2, EIF4A3, EIF4E2, EIF4E3, EIF4ENIF1, EIF5, EIF5AP2, EIPR1, ELAC1, ELAC2, ELAPOR2, ELAVL2, ELF1, ELF2,
ELK1P1, ELK3, ELK4, ELL, ELL2, ELMOD1, ELN, ELOA-AS1, ELOA2, ELOBP1, ELOBP4, ELOC, ELOVL1, ELOVL3, ELOVL7, ELP5, EMBP1, EMC1-AS1, EMC10, EMC8, EMG1, EMG1-1, EMID1, EMILIN2, EMILIN3,
EML1, EML2, EML3, EML4, EMP2, EMP3, EMX2, EMX2OS, EN1, ENC1, ENDOV, ENG, ENGASE, ENHO, ENO1, ENO1-AS1, ENO2, ENO3, ENPP1, ENPP3, ENPP7, ENPP7P10, ENSG00000105793, ENSG00000105889, ENSG00000106540,
ENSG00000111671, ENSG00000111780, ENSG00000111850, ENSG00000112541, ENSG00000115239, ENSG00000122872, ENSG00000124593, ENSG00000125514, ENSG00000128692, ENSG00000130703, ENSG00000133961, ENSG00000137843, ENSG00000139323, ENSG00000140650, ENSG00000141858, ENSG00000141979, ENSG00000144455, ENSG00000145075, ENSG00000149557, ENSG00000151067, ENSG00000151327, ENSG00000158747, ENSG00000159239, ENSG00000162685, ENSG00000163602,
ENSG00000164053, ENSG00000165121, ENSG00000168852, ENSG00000169075, ENSG00000169093, ENSG00000171714, ENSG00000172974, ENSG00000173366, ENSG00000174028, ENSG00000174403, ENSG00000175170, ENSG00000176007, ENSG00000176043, ENSG00000176124, ENSG00000176183, ENSG00000176243, ENSG00000176378, ENSG00000176912, ENSG00000176998, ENSG00000177173, ENSG00000177447, ENSG00000177776, ENSG00000177822, ENSG00000177855, ENSG00000178082,
ENSG00000178836, ENSG00000178882, ENSG00000179277, ENSG00000179342, ENSG00000179967, ENSG00000180015, ENSG00000180610, ENSG00000180867, ENSG00000181101, ENSG00000181135, ENSG00000181977, ENSG00000182257, ENSG00000182347, ENSG00000182814, ENSG00000183929, ENSG00000184220, ENSG00000185607, ENSG00000185638, ENSG00000185960, ENSG00000186184, ENSG00000186301, ENSG00000186369, ENSG00000186493, ENSG00000186940, ENSG00000187695,
ENSG00000188002, ENSG00000188646, ENSG00000188707, ENSG00000196096, ENSG00000196593, ENSG00000196605, ENSG00000197099, ENSG00000197182, ENSG00000197214, ENSG00000197536, ENSG00000197744, ENSG00000197912, ENSG00000197943, ENSG00000198134, ENSG00000198454, ENSG00000198526, ENSG00000198658, ENSG00000200312, ENSG00000203414, ENSG00000203546, ENSG00000203616, ENSG00000203706, ENSG00000203761, ENSG00000204003, ENSG00000204429

Factor: LARP7 (La ribonucleoprotein 7, transcriptional regulator)
